GO term: diphosphoinositol pentakisphosphate kinase activity
Species: Gallus gallus
Database: Gene Ontology annotations
Description: Catalysis of the reaction: ATP + diphospho-1D-myo-inositol-pentakisphosphate = ADP + bis(diphospho)-1D-myo-inositol-tetrakisphosphate. The isomeric configurations of the diphospho-1D-myo-inositol-pentakisphosphate (PP-IP5) and bis(diphospho)-1D-myo-inositol-tetrakisphosphate (bis-PP-IP4) are unknown.
Identifier: GO:0000829
Synonyms: inositol heptakisphosphate kinase activity; PP-IP5 kinase activity
Parent terms: is a phosphotransferase activity, phosphate group as acceptor; is a inositol phosphate kinase activity
Child terms with annotated genes: 5-diphosphoinositol pentakisphosphate 1-kinase activity (2)
Aspect: molecular function
Evidence codes: IEA electronic annotation

Genes annotated directly (2):
- PPIP5K1 (diphosphoinositol pentakisphosphate kinase 1): enables, IEA
- PPIP5K2 (diphosphoinositol pentakisphosphate kinase 2): enables, IEA
